# neuropeptide Y metabolic pathway

Organism: Homo sapiens
Source: Rat Genome Database Pathway Ontology annotations
Evidence codes: ISS sequence or structural similarity

Those metabolic reactions involved in the synthesis, utilization and/or degradation of neuropeptide Y.

Genes annotated directly (1):
- NPY (neuropeptide Y): ISS PMID:16046456

Identifier: PW:0000448
Parent terms: is a peptide neurotransmitter metabolic pathway
